Gene set: Endometrial stromal sarcoma
Species: Homo sapiens
Database: Enrichr library Jensen DISEASES
Set type: genes associated with a disease
Resource: http://diseases.jensenlab.org/

Genes (11):
EZHIP, JAZF1, MBTD1, MEAF6, NDUFB11, NUTM2A, NUTM2B, PARVA, PSG5, ZC3H7A, ZC3H7B
